Organism: Homo sapiens
Source: Harmonizome dataset HMDB Metabolites of Enzymes
Set type: metabolite
Association: protein-metabolite associations by manual literature curation
Measurement: association by literature curation

Genes (34):
APOA1, APOA4, APOA5, APOB, APOC3, APOE, CD36, CEL, CES1, CETP, CPT1A, CPT1B, CPT2, DGAT1, DGAT2, LIPA, LIPC, LIPE, LIPF, LIPG, LPL, MGLL, MOGAT1, MOGAT2, MOGAT3,
MTTP, P4HB, PLB1, PNLIP, PNLIPRP1, PNLIPRP2, PNPLA3, PNPLA4, SLC27A1

Gene set: TG(20:3n6/20:4(5Z,8Z,11Z,14Z)/20:5(5Z,8Z,11Z,14Z,17Z))
Link: http://www.hmdb.ca/metabolites/HMDB53889
